Organism: Homo sapiens
Source: Harmonizome dataset DisGeNET Gene-Disease Associations
Set type: disease
Association: gene-disease associations curated from genetic association studies
Measurement: genetic association by data aggregation from genome-wide association and other genetic association studies

Genes (31):
- ARID5B (AT-rich interaction domain 5B)
- BAK1 (BCL2 antagonist/killer 1)
- CD19 (CD19 molecule)
- CD34 (CD34 molecule)
- CD6 (CD6 molecule)
- CDKN2A (cyclin dependent kinase inhibitor 2A)
- CEBPE (CCAAT enhancer binding protein epsilon)
- CREBBP (CREB binding lysine acetyltransferase)
- CTCF (CCCTC-binding factor)
- EFS (embryonal Fyn-associated substrate)
- ETV6 (ETS variant transcription factor 6)
- FLT3 (fms related receptor tyrosine kinase 3)
- GATA1 (GATA binding protein 1)
- GATA3 (GATA binding protein 3)
- GGH (gamma-glutamyl hydrolase)
- HLA-DPB1 (major histocompatibility complex, class II, DP beta 1)
- IGF2BP1 (insulin like growth factor 2 mRNA binding protein 1)
- IGH (immunoglobulin heavy locus)
- IKZF1 (IKAROS family zinc finger 1)
- IL3RA (interleukin 3 receptor subunit alpha)
- KMT2A (lysine methyltransferase 2A)
- KRAS (KRas proto-oncogene, GTPase)
- MTRR (5-methyltetrahydrofolate-homocysteine methyltransferase reductase)
- PBX1 (PBX homeobox 1)
- PIP4K2A (phosphatidylinositol-5-phosphate 4-kinase type 2 alpha)
- PRDM9 (PR/SET domain 9)
- PTPN11 (protein tyrosine phosphatase non-receptor type 11)
- RUNX1 (RUNX family transcription factor 1)
- STAT3 (signal transducer and activator of transcription 3)
- TCF3 (transcription factor 3)
- UCK2 (uridine-cytidine kinase 2)

Gene list: Hyperdiploid B Acute Lymphoblastic Leukemia
Link: https://www.disgenet.org/browser/0/1/0/C2697636
